MYCN (Homo sapiens): relations recorded in MSigDB transcription factor motif sets

MYCN controls expression of ABCA1; ABHD17B; ADAM10; ADAMTS17; ADCY3; ADGRB2; ADPRHL1; ADSS2; AEN; AKAP10; ALDH18A1; ALX4; AMPD2; ANGPT2; ANXA6; APOA5; ARF6; ARHGAP20; ARMC6; ARRDC3; ASS1; ATAD3A; ATAD3B; ATOSB; ATP5MC1.
MYCN controls expression of ATP6V0B; ATXN7L2; B3GALT2; B4GALT2; BARHL1; BATF3; BCL2; BCL7C; BEND4; BMP2K; C9orf85; CA14; CACNA1D; CAMKV; CCDC191; CCDC6; CDC14A; CEBPB; CELF1; CHRM1; CHST11; CLCN2; CMTM8; CNST; COL2A1.
MYCN controls expression of COPS7A; CTBP2; CTIF; CTSF; DCHS1; DCTPP1; DCUN1D4; DERL3; DLC1; DLX1; DNAJB9; DNMT3A; DUSP4; E2F8; EIF3J; EIF4B; EIF4G1; ELOVL6; EN2; ENOPH1; ENPP6; EPB41; ESYT1; ETV1; FBL.
MYCN controls expression of FGF11; FGF6; FHOD1; FKBP10; FKBP5; FLT3; FOXJ3; FOXO3; G6PC3; GADD45B; GADD45G; GCSH; GIT1; GJA1; GNA13; GNL3; GPC3; GPD1; GPS1; GRK6; GTPBP1; HBP1; HHIP; HMGN2; HMOX1.
MYCN controls expression of HOXB7; HOXC13; HPCA; HRH3; HS3ST3A1; HSPA9; HSPD1; HSPE1; HYAL2; IGF2BP1; IL1RAPL1; INO80; IPO13; IPO4; IQGAP2; JADE1; JPH1; KANSL1L; KAT6A; KCNK5; KDM3A; KIAA0586; KICS2; KLF10; KLF11.
MYCN controls expression of KLHL28; KRTCAP2; KTN1; L1CAM; LAP3; LHX9; LIG3; LIN28A; LMNB1; LRRC59; MAEL; MAP7; MAPKAPK3; MAX; MCM8; METTL13; MFHAS1; MGME1; MIA2; MINK1; MNT; MON1A; MTHFD1; MXD4; MYCL.
MYCN controls expression of NDUFS1; NEFM; NEUROD2; NEUROD6; NKX2-2; NOP56; NPM1; NR1D1; NR5A1; NRAS; NRXN1; NUP153; NXPH1; OSR1; PA2G4; PABPC1; PABPC4; PANK3; PCDHA10; PDIA2; PDK2; PES1; PFKFB3; PFN1; PHF20.
MYCN controls expression of PLA2G4A; PLAG1; PLAGL1; POGK; POGLUT1; POLR3A; POLR3E; POU3F1; PPARGC1B; PPAT; PRDX4; PRKCE; PRKCG; PRMT1; PRR7; PSEN2; RAB2A; RAB30; RAD9A; RAMP2; RBBP6; RBM3; RCL1; RCOR2; RHBDD3.
MYCN controls expression of RIDA; RNF128; RNF43; RPIA; RPL13A; RPL22; RPUSD4; RSPO2; RTN4RL2; RUNX2; RXRB; SC5D; SCFD2; SCRT2; SCYL1; SEMA3F; SEMA7A; SEPTIN3; SEZ6L; SFXN2; SGTB; SH3KBP1; SLC12A5; SLC17A2; SLC20A1.
MYCN controls expression of SLC25A33; SLC38A5; SLC43A1; SLC9A5; SNCAIP; SOX12; SPINK5; SRP72; ST6GAL1; STAT3; STMN4; SYBU; SYNRG; TEF; TESK2; TET2; TIAL1; TIMM10; TIMM9; TLE3; TMED10; TMEM132E-DT; TOGARAM1; TOP1; TPM2.
MYCN controls expression of TRMT2A; TXLNG; U2AF2; UBA1; UBR4; UBXN1; USP2; USP34; UTP18; VARS2; VGF; VPS16; VPS50; VWA2; WBP2; WEE1; WWP2; XRN2; YBX1; ZCCHC7; ZFP91; ZHX2; ZMYM6; ZNF296; ZNF565.
MYCN controls expression of ZZZ3.
MYCN has its expression controlled by GTF3A; MAZ; REPIN1; TFAP4; ZIC2; ZIC3.